Gene set: Negative Regulation of Lymphocyte Activation (GO:0051250)
Species: Homo sapiens
Database: Enrichr library GO Biological Process 2026
Set type: genes annotated to a Gene Ontology biological process
Resource: http://www.geneontology.org/

Genes (38):
BANK1, BTLA, CBL, CBLB, CD274, CLEC12A, CTLA4, CTSG, DUSP3, FCGR2B, FGL1, FOXJ1, FYN, GPNMB, HLA-E, IL4I1, ILDR2, JAK3, LAG3, LAPTM5, LAX1, LGALS3, LST1, MICA, PAG1,
PDCD1, PDCD1LG2, PIBF1, PTPN11, PTPN22, SAMSN1, SOX11, TIGIT, TIPE2, TNFAIP3, TNFRSF14, UFL1, VTCN1
